# Pregnancy-Induced Hypertension

Organism: Rattus norvegicus
Source: Rat Genome Database disease ontology annotations
Evidence codes: IEP expression pattern; IMP mutant phenotype; ISO sequence orthology

A condition in pregnant women with elevated systolic (>140 mm Hg) and diastolic (>90 mm Hg) blood pressure on at least two occasions 6 h apart. HYPERTENSION complicates 8-10% of all pregnancies, generally after 20 weeks of gestation. Gestational hypertension can be divided into several broad categories according to the complexity and associated symptoms, such as EDEMA; PROTEINURIA; SEIZURES; abnormalities in BLOOD COAGULATION and liver functions.

Genes annotated directly (12):
- Ace (angiotensin I converting enzyme): IEP PMID:17977916
- Ace2 (angiotensin converting enzyme 2): IEP PMID:17977916
- Agt (angiotensinogen): IEP PMID:17977916
- Edn1 (endothelin 1): ISO PMID:19730395
- Gpx3 (glutathione peroxidase 3): ISO PMID:8244188
- Hmox1 (heme oxygenase 1): treatment, IEP PMID:21383306
- Hp (haptoglobin): ISO from CTD PMID:16597321
- Kmt2e (lysine methyltransferase 2E): ISO from ClinVar PMID:25741868
- Nos3 (nitric oxide synthase 3): ISO from CTD PMID:11745998
- Rbp4 (retinol binding protein 4): ISO PMID:19708176
- Tfpi (tissue factor pathway inhibitor): IEP PMID:26104991
- Tnf (tumor necrosis factor): treatment, IMP PMID:18981324

Shown not to apply (1):
- Edn1 : no association, ISO PMID:11593097

Further genes annotated to more specific terms (161):
Acvr1, Acvr2b, Adamts13, Add1, Ahsp, Akr1c3, Alb, Alkbh5, Anxa5, Apela, Apex1, Arhgap45, Arid1a, Asb4, Asxl3, Atp2b1, Atp2b2, Atp2b3, Atp2b4, C3, Calb1, Ccl5, Ccn3, Cd274, Cd40,
Cd40lg, Cd46, Cdkn1c, Cebpa, Chi3l1, Clu, Cmklr1, Col4a2, Comt, Corin, Cp, Crebbp, Cst3, Cubn, Cyp11b2, Cyp11b3, Cyp24a1, Cyp27b1, Cyp2j4, Cyp2r1, Dab2ip, Ddah2, Dnah8, Ebag9, Ebi3,
Edn2, Eed, Eef1a2, Eif3d, Eng, Entpd1, Epas1, Ephx1, Erap1, Erbb2, Esr2, F2, F2r, F3, F5, Fabp4, Fas, Faslg, Flt1, Gamt, Gata2, Gatm, Gc, Gnas, Gpx1,
Gpx4, Gsn, Gstp1, H19, Hfe, Hif1a, Hnf1a, Hsd11b1, Icam1, Ido1, Il1rn, Il6, Inhba, Iscu, Itga4, Itgam, Itpr1, Itpr2, Itpr3, Kcnn4, Kiss1, Lcn2, Lep, Lepr, Lnpep,
Mbd5, Mir126a, Mir144, Mir148a, Mir152, Mir155, Mir15b, Mir193a, Mir204, Mir210, Mir215, Mir216a, Mir25, Mir296, Mir32, Mir423, Mmp2, Mmp9, Notch2, Nr1h3, Nsd1, Ogg1, Pdcd1, Pde5a, Pecam1,
Peg10, Pgf, Plaur, Pml, Pparg, Proc, Ptgs1, Ptpn2, Rarres2, Ren, Robo1, Robo4, RT1-Bb, RT1-CE16, Ryr1, Ryr2, Ryr3, S100g, Scnn1a, Serpina1, Serpine1, Serpinf2, Slc12a2, Slc2a1, Sos1,
Stox1, Tbck, Timp1, Tlr3, Tlr4, Tnfrsf1b, Trpv5, Trpv6, Uts2, Vdr, Vegfa

Identifier: DOID:9001650
Synonyms: gestational hypertension; PIH; Pregnancy Transient Hypertension
Parent terms: is a hypertension; is a Pregnancy Complications
Child terms with annotated genes: pre-eclampsia (171)
